Organism: Danio rerio
Source: ZFIN single-gene phenotypes, by affected structure or process (part 1 of 2)
Aspect: zebrafish anatomy

Genes whose perturbation gives this phenotype (343):
- cplx4a: (melanosome aggregated) WT + MO1-cplx4a ZDB-PUB-130610-14; (cellular response to light intensity decreased occurrence) WT + MO1-cplx4a ZDB-PUB-130610-14; (cellular pigment accumulation occurrence) WT + MO1-cplx4a ZDB-PUB-130610-14
- tyr: (unpigmented) tyr<tk20/tk20> ZDB-PUB-970210-32; (unpigmented) tyr<to102/to102> ZDB-PUB-970210-32; (decreased pigmentation) tyr<to102/to102> ZDB-PUB-970210-32; 18 more
- paics (phosphoribosylaminoimidazole carboxylase, phosphoribosylaminoimidazole succinocarboxamide synthetase): (pigment granule decreased amount) paics<hi2688Tg/hi2688Tg> ZDB-PUB-090706-19
- jam3b: (cell death increased occurrence) jam3b<utr8e1/utr8e1> (AB) ZDB-PUB-210504-1; (decreased amount) WT + MO2-jam3b ZDB-PUB-070122-38; (quality) jam3b<utr8e1> ZDB-PUB-060503-2
- bace2: (mislocalised) bace2<hu3332/hu3332>; wprt11Tg (AB) ZDB-PUB-180530-27; (increased amount) bace2<hu3332/hu3332>; wprt11Tg (AB) ZDB-PUB-180530-27; (morphology) bace2<hu3332/hu3332>; wprt11Tg (AB) ZDB-PUB-180530-27; 4 more
- smarcd1: (decreased amount) WT + MO3-smarcd1 ZDB-PUB-151109-1
- lrmda: (decreased amount) WT + MO2-lrmda + MO4-tp53 ZDB-PUB-130222-12
- blr: (decreased amount) blr<tm297/tm297> ZDB-PUB-970210-32; (broken) blr<tk12/tk12> ZDB-PUB-970210-32; (decreased pigmentation) blr<tm297/tm297> ZDB-PUB-970210-32; 46 more
- foxd3: (spatial pattern) foxd3<m188> (AB) ZDB-PUB-061020-11; (decreased amount) foxd3<m188> (AB) ZDB-PUB-061020-11; (decreased amount) foxd3<zdf10/zdf10> ZDB-PUB-071219-5; 1 more
- smarca4a: (decreased amount) WT + MO1-smarca4a ZDB-PUB-030527-14; (decreased amount) smarca4a<a8/a8> (AB) ZDB-PUB-030527-14; (decreased amount) WT + MO2-smarca4a ZDB-PUB-030527-14; 1 more
- dicer1: (Melanin decreased amount) dicer1<sa9205/sa9205> ZDB-PUB-190308-12; (decreased amount) dicer1<sa9205/sa9205> ZDB-PUB-190308-12
- unm_m356: (intensity) unm_m356<m356> (AB) ZDB-PUB-060503-2
- igfbp7: (absent) AB/TU + MO1-igfbp7 ZDB-PUB-090629-14; (absent) AB/TU + MO2-igfbp7 ZDB-PUB-090629-14
- bry: (decreased pigmentation) bry<tm111/tm111> ZDB-PUB-970210-32; (low saturation) bry<tm111/tm111> ZDB-PUB-970210-32; (intensity) bry<tm111> ZDB-PUB-060503-2
- sbl: (low saturation) sbl<to4/to4> ZDB-PUB-970210-32; (decreased size) sbl<to4/to4> ZDB-PUB-970210-32; (decreased amount) sbl<to4/to4> ZDB-PUB-970210-32; 5 more
- unm_to2a: (morphology) unm_to2a<to2a> ZDB-PUB-060503-2; (morphology) unm_to2a<to2a/to2a> ZDB-PUB-970210-9
- unm_t31305: (spatial pattern) unm_t31305<t31305> (TU) ZDB-PUB-060606-1
- ptpn11a: (decreased amount) WT + MO4-ptpn11a ZDB-PUB-100525-19; (decreased amount) WT + MO3-ptpn11a ZDB-PUB-100525-19; (mislocalised) WT + MO3-ptpn11a ZDB-PUB-100525-19; 1 more
- unm_m266: (area) unm_m266<m266> (AB) ZDB-PUB-060503-2; (intensity) unm_m266<m266> (AB) ZDB-PUB-060503-2
- kif3a: (melanosome spatial pattern) kif3a<sa1617/sa1617> ZDB-PUB-160730-7
- pol: (quality) pol<ty124d/ty124d> ZDB-PUB-060503-2; (decreased pigmentation) pol<ti224/ti224> ZDB-PUB-970210-32; (degenerate) pol<ti224/ti224> ZDB-PUB-970210-32; 15 more
- kita: (spatial pattern) kita<b5/b5> (AB) ZDB-PUB-990830-7; (accumulation otic vesicle posterior-most region) kita<b5/b5> (AB) ZDB-PUB-990830-7; (accumulation pharyngeal arch lateral margin) kita<b5/b5> (AB) ZDB-PUB-990830-7; 111 more
- prkci: (quality) prkci<m129/m129> (AB) ZDB-PUB-060503-2; (quality) prkci<m781> (AB) ZDB-PUB-060503-2; (quality) prkci<hi3208Tg> ZDB-PUB-060503-2; 1 more
- kif5aa: (black) kif5aa<ic3023/ic3023> ZDB-PUB-150616-2; (melanosome distended) kif5aa<ic3023/ic3023> ZDB-PUB-150616-2; (black) kif5aa<ic3024/ic3024> ZDB-PUB-150616-2; 1 more
- atp7a: (intensity) atp7a<vu69/vu69> ZDB-PUB-060503-2
- mylipa (myosin regulatory light chain interacting protein a): (decreased pigmentation) mir<tm79d/tm79d> ZDB-PUB-970210-32; (decreased amount) mir<tm79d/tm79d> ZDB-PUB-970210-32; (degenerate) mir<tm79d/tm79d> ZDB-PUB-970210-32; 2 more
- los: (irregular spatial pattern) los<ty85b/ty85b> ZDB-PUB-060503-2; (spatial pattern) los<ty85b/ty85b> ZDB-PUB-970210-32
- erbb3b: (decreased amount) erbb3b<wpr2e2/wpr2e2> ZDB-PUB-080602-12; (decreased amount) erbb3b<wpr2e2/wpr2e2> ZDB-PUB-150904-24; (quality) erbb3b<utr2e1> ZDB-PUB-060503-2; 2 more
- kap: (aplastic) kap<ty236a/ty236a> ZDB-PUB-970210-5
- pun: (broken) pun<tp219d/tp219d> ZDB-PUB-970210-32; (degenerate) pun<tp219d/tp219d> ZDB-PUB-970210-32; (decreased amount) pun<tp219d/tp219d> ZDB-PUB-970210-32; 17 more
- chy: (intensity) chy<t21118> (TU) ZDB-PUB-060503-2; (intensity) chy<t23198> (TU) ZDB-PUB-060503-2
- unm_th276: (intensity) unm_th276<th276> ZDB-PUB-060503-2
- vps41: (morphology) WT + CRISPR1-vps41 ZDB-PUB-210326-10
- med12: (decreased amount) med12<y82/y82> ZDB-PUB-180314-2
- gja4: (distributed) gja4<dtxa9/dtxa9> ZDB-PUB-141224-9; (distributed) gja4<dtxg1/dtxg1> ZDB-PUB-141224-9
- unm_tq1: (quality) unm_tq1<tq1> ZDB-PUB-060503-2; (broken) unm_tq1<tq1/tq1> ZDB-PUB-970210-32; (decreased amount) unm_tq1<tq1/tq1> ZDB-PUB-970210-32; 2 more
- bnc2: (quality) bnc2<utr16e1> ZDB-PUB-060503-2; (decreased amount) bnc2<utr16e1/utr16e1> ZDB-PUB-130709-8; (decreased amount) bnc2<utr16e1/utr16e1> ZDB-PUB-091215-35
- unm_m621: (irregular spatial pattern) unm_m621<m621> (AB) ZDB-PUB-060503-2; (morphology) unm_m621<m621> (AB) ZDB-PUB-060503-2
- led: (intensity) led<ts32> ZDB-PUB-060503-2; (decreased pigmentation) led<ts32/ts32> ZDB-PUB-970210-32; (unpigmented) led<ts32/ts32> ZDB-PUB-970210-32
- brk: (decreased amount) brk<m452/m452> (AB) ZDB-PUB-970210-31; (irregular spatial pattern) brk<m452> (AB) ZDB-PUB-060503-2
- hsd3b1: (increased amount) WT + MO1-hsd3b1 ZDB-PUB-150515-1; (dispersed) WT + MO1-hsd3b1 ZDB-PUB-150515-1
- mir1-1: (decreased amount) mir1-1<zf3464/zf3464> (TU) ZDB-PUB-210309-7
- cdc73: (decreased amount) cdc73<cz400/cz400> ZDB-PUB-100719-19
- poc1b: (spatial pattern) AB/TU + MO1-poc1b ZDB-PUB-140722-9; (mislocalised) WT + MO1-poc1b ZDB-PUB-091221-11; (spatial pattern) AB/TU + MO2-poc1b ZDB-PUB-140722-9; 1 more
- rnf2: (increased branchiness) rnf2<ibl31/ibl31> ZDB-PUB-130927-13; (increased branchiness) rnf2<ibl30/ibl30> ZDB-PUB-130927-13
- pknox1.1: (spatial pattern) WT + MO1-pknox1.1 ZDB-PUB-040109-2
- eif3ea: (mislocalised) eif3ea<hi2470Tg/hi2470Tg> ZDB-PUB-071001-14; (decreased pigmentation) WT + MO1-eif3ea ZDB-PUB-071001-14; (mislocalised) WT + MO1-eif3ea ZDB-PUB-071001-14
- szl: (irregular spatial pattern) szl<tm305/tm305> ZDB-PUB-060503-2
- pomca: (melanosome aggregated) WT + MO1-pomca ZDB-PUB-110110-35
- sox10: (decreased amount) sox10<baz1/baz1> ZDB-PUB-061031-12; (decreased amount) TU + MO1-sox10 ZDB-PUB-160716-5; (decreased amount) sox10<tw2/tw2> ZDB-PUB-001017-1; 8 more
- creb3l2: (melanosome immature) creb3l2<m662/m662> (AB) ZDB-PUB-110713-27; (melanosome circular) creb3l2<m662/m662> (AB) ZDB-PUB-110713-27
- gdf6a (growth differentiation factor 6a): (increased amount) gdf6a<s327/s327> ZDB-PUB-191226-14; (spatial pattern) gdf6a<s327/s327> ZDB-PUB-171230-1
- tli: (increased size) tli<rw18/rw18> ZDB-PUB-081001-18
- rb1 (retinoblastoma 1): (area) rb1<te226a/te226a> ZDB-PUB-060503-2; (area) rb1<te226a/te226a> ZDB-PUB-970210-34
- unm_m397: (intensity) unm_m397<m397> (AB) ZDB-PUB-060503-2
- cav1: (pigment granule movement quality) WT + MO2-cav1 ZDB-PUB-061227-25; (pigment granule movement quality) WT + MO1-cav1 ZDB-PUB-061227-25
- mt2: (intracellular zinc ion homeostasis increased magnitude) WT + MO1-mt2 ZDB-PUB-220907-16
- pup: (spatial pattern) pup<tm9a/tm9a> ZDB-PUB-970210-32; (broken) pup<tm9a/tm9a> ZDB-PUB-970210-32; (intensity) pup<tm88a/tm88a> ZDB-PUB-060503-2; 23 more
- bsk: (quality) bsk<j122e1> ZDB-PUB-060503-2
- unm_m121: (irregular spatial pattern) unm_m121<m121> (AB) ZDB-PUB-060503-2
- unm_m197: (irregular spatial pattern) unm_m197<m197> (AB) ZDB-PUB-060503-2
- dga: (quality) dga<utr18e1> ZDB-PUB-060503-2
- unm_tz249: (decreased pigmentation) unm_tz249<tz249/tz249> ZDB-PUB-970210-32; (unpigmented) unm_tz249<tz249/tz249> ZDB-PUB-970210-32
- swd: (quality) swd<p82mf> ZDB-PUB-060503-2; (quality) swd<p75fm> ZDB-PUB-060503-2
- ift122: (mislocalised) AB/TL + MO1-ift122 ZDB-PUB-100525-17; (mislocalised) AB/TL + MO2-ift122 ZDB-PUB-100525-17
- pkt: (circular) pkt<m288/m288> (AB) ZDB-PUB-970210-22; (condensed) pkt<m288/m288> (AB) ZDB-PUB-970210-22
- arl6ip1: (decreased amount) AB + MO1-arl6ip1 + MO4-tp53 ZDB-PUB-120326-14; (decreased amount) AB + MO1-arl6ip1 ZDB-PUB-120326-14; (decreased amount) AB + MO2-arl6ip1 ZDB-PUB-120326-14
- dharma: (displaced to neural tube ventral surface) dharma<th211/th211> ZDB-PUB-970210-32
- mrd: (decreased pigmentation) mrd<tp72i/tp72i> ZDB-PUB-970210-32; (quality) mrd<tk68b> ZDB-PUB-060503-2; (unpigmented) mrd<tn215/tn215> ZDB-PUB-970210-32; 19 more
- lmln: (spatial pattern) WT + MO1-lmln ZDB-PUB-130309-2; (dispersed) WT + MO1-lmln ZDB-PUB-130309-2; (spatial pattern) WT + MO2-lmln ZDB-PUB-130309-2; 1 more
- pigk: (increased size) pigk<tt261/tt261> ZDB-PUB-970210-36; (area) pigk<tt261/tt261> ZDB-PUB-060503-2
- rcn: (quality) rcn<j128e1> ZDB-PUB-060503-2
- sum: (area) sum<tr6> ZDB-PUB-060503-2; (melanosome spatial pattern) sum<tr6/tr6> ZDB-PUB-970210-32
- leo1: (decreased amount) leo1<la1186/la1186> ZDB-PUB-100302-4
- ger: (spindle-shaped) ger<tc11c/tc11c> ZDB-PUB-970210-32; (decreased size) ger<tc11c/tc11c> ZDB-PUB-970210-32; (decreased thickness) ger<tc11c/tc11c> ZDB-PUB-970210-32; 2 more
- unm_ts236: (decreased amount) unm_ts236<ts236/ts236> ZDB-PUB-970210-32; (broken) unm_ts236<ts236/ts236> ZDB-PUB-970210-32; (morphology) unm_ts236<ts236> ZDB-PUB-060503-2; 4 more
- unm_m179: (quality) unm_m179<m179> (AB) ZDB-PUB-060503-2
- bloc1s1: (Melanin decreased amount) bloc1s1<ihb816/ihb816> ZDB-PUB-180118-13; (Melanin decreased amount) bloc1s1<ihb815/ihb815> ZDB-PUB-180118-13; (cellular pigmentation decreased occurrence) bloc1s1<ihb815/ihb815> ZDB-PUB-180118-13; 1 more
- stw: (decreased pigmentation) stw<tw29c/tw29c> ZDB-PUB-970210-32; (morphology) stw<tw29c/tw29c> ZDB-PUB-060503-2; (degenerate) stw<tw29c/tw29c> ZDB-PUB-970210-32; 2 more
- duc: (irregular spatial pattern) duc<utr19e1/+> ZDB-PUB-080218-7; (quality) duc<utr19e1> ZDB-PUB-060503-2
- unm_m368: (area) unm_m368<m368> (AB) ZDB-PUB-060503-2; (intensity) unm_m368<m368> (AB) ZDB-PUB-060503-2; (morphology) unm_m368<m368> (AB) ZDB-PUB-060503-2
- sltn: (irregular spatial pattern) sltn<tg208/tg208> ZDB-PUB-060503-2; (intensity) sltn<tg208/tg208> ZDB-PUB-060503-2; (decreased amount) sltn<tg208/tg208> ZDB-PUB-970210-32; 4 more
- tfap2a: (irregular spatial pattern) tfap2a<ts213/ts213> ZDB-PUB-060503-2; (decreased amount) tfap2a<ts213/ts213> ZDB-PUB-070210-44; (decreased amount) tfap2a<ts213/ts213> ZDB-PUB-170302-2; 2 more
- hdac1: (mislocalised) WT + MO1-hdac1 ZDB-PUB-070827-25; (position) hdac1<b382/b382> ZDB-PUB-071219-5; (decreased amount) hdac1<b382/b382> ZDB-PUB-071219-5; 2 more
- blc: (degenerate) blc<ts23/ts23> ZDB-PUB-970210-32; (decreased size) blc<ts23/ts23> ZDB-PUB-970210-32; (broken) blc<ts23/ts23> ZDB-PUB-970210-32; 21 more
- unm_t31307: (color) unm_t31307<t31307> (TU) ZDB-PUB-060606-1
- tshr: (decreased amount) tshr<b1071/b1071> ZDB-PUB-140830-7; (increased amount) tshr<wpr23e1/wpr23e1> ZDB-PUB-140830-7
- mms: (quality) mms<p13cv> ZDB-PUB-060503-2
- adcy5: (melanosome punctate) adcy5<zf3715/zf3715> ZDB-PUB-221127-10
- ednraa: (mislocalised) ednraa<tj262/tj262> ZDB-PUB-190228-7; (mislocalised) WT + MO2-ednraa ZDB-PUB-190228-7; (mislocalised) ednraa<tv212/tv212> ZDB-PUB-970210-32; 1 more
- aqp3a: (dispersed) aqp3a<tVE1/tVE1>; i149Tg; i186Tg ZDB-PUB-170517-10
- unm_tz294: (quality) unm_tz294<tz294> ZDB-PUB-060503-2; (decreased pigmentation) unm_tz294<tz294/tz294> ZDB-PUB-970210-32; (low saturation) unm_tz294<tz294/tz294> ZDB-PUB-970210-32; 3 more
- hoxa13b: (disorganized) WT + MO1-hoxa13b ZDB-PUB-090227-5
- rad21a: (mislocalised) rad21a<nz171/nz171> ZDB-PUB-151001-6; (mislocalised) WT + MO2-rad21a ZDB-PUB-151001-6
- capzb: (position) capzb<hi1858bTg/hi1858bTg>; w47Tg ZDB-PUB-160114-5
- psen1: (decreased amount) WT + MO3-psen1 ZDB-PUB-071118-32; (decreased size) WT + MO3-psen1 ZDB-PUB-071118-32; (spatial pattern) WT + MO3-psen1 ZDB-PUB-090706-9; 1 more
- pep: (broken) pep<th204a/th204a> ZDB-PUB-970210-32; (intensity) pep<tl23/tl23> ZDB-PUB-060503-2; (irregular spatial pattern) pep<tl23/tl23> ZDB-PUB-060503-2; 9 more
- unm_tx216: (spatial pattern) unm_tx216<tx216/tx216> ZDB-PUB-970210-32; (decreased pigmentation) unm_tx216<tx216/tx216> ZDB-PUB-970210-32; (aggregated) unm_tx216<tx216/tx216> ZDB-PUB-970210-32; 6 more
- ptpn21: (mislocalised) WT + MO1-ptpn21 ZDB-PUB-071001-19
- slc45a2 (solute carrier family 45 member 2): (colorless) slc45a2<b4/b4> ZDB-PUB-080218-7; (decreased pigmentation) WT + CRISPR1-slc45a2 ZDB-PUB-141121-1; (intensity) slc45a2<tm83a> ZDB-PUB-060503-2; 34 more
- rtf1: (decreased amount) rtf1<kt641/kt641> ZDB-PUB-100719-19; (melanosome decreased pigmentation) rtf1<kt641/kt641> ZDB-PUB-070907-8
- kitlga: (decreased amount) kitlga<tc244b/tc244b> ZDB-PUB-130211-11; (decreased amount) WT + MO1-kitlga ZDB-PUB-070210-41; (irregular spatial pattern) kitlga<tc244b> ZDB-PUB-060503-2; 3 more
- pogza: (decreased amount) WT + MO1-pogza ZDB-PUB-151109-1
- nsfa: (increased amount) nsfa<st53/+>; nsfa<zf3929/+> ZDB-PUB-230408-44; (dispersed) nsfa<s364/s364> ZDB-PUB-090629-25; (increased amount) nsfa<zf3929/zf3929> ZDB-PUB-230408-44; 1 more
- unm_m142: (quality) unm_m142<m142> (AB) ZDB-PUB-060503-2
- unm_tc319: (area) unm_tc319<tc319/tc319> ZDB-PUB-970210-34; (area) unm_tc319<tc319> ZDB-PUB-060503-2
- paf1: (absent) paf1<z24/z24> ZDB-PUB-191201-2; (unpigmented) zc7Tg + MO1-paf1 ZDB-PUB-191201-2; (unpigmented) w37Tg + MO1-paf1 ZDB-PUB-191201-2
- wsh: (morphology) wsh<tg248a/tg248a> ZDB-PUB-060503-2; (broken) wsh<tr255/tr255> ZDB-PUB-970210-32; (low saturation) wsh<tr255/tr255> ZDB-PUB-970210-32; 16 more
- adgra2: (decreased amount) adgra2<w192/w192> ZDB-PUB-150904-24
- scarb2a: (quality) scarb2a<hi2715Tg> ZDB-PUB-060503-2
- srp: (quality) srp<j123e1> ZDB-PUB-060503-2
- unm_ti205: (decreased pigmentation) unm_ti205<ti205/ti205> ZDB-PUB-970210-32; (unpigmented) unm_ti205<ti205/ti205> ZDB-PUB-970210-32; (quality) unm_ti205<ti205> ZDB-PUB-060503-2
- atp6v1h (ATPase H+ transporting V1 subunit H): (decreased size) atp6v1h<hi923Tg/hi923Tg> ZDB-PUB-020521-9; (melanosome decreased size) TU + MO1-atp6v1h ZDB-PUB-121206-42; (melanosome decreased pigmentation) TU + MO1-atp6v1h ZDB-PUB-121206-42; 5 more
- woe: (increased size) woe<tr221z/tr221z> ZDB-PUB-970210-36
- unm_tv201: (morphology) unm_tv201<tv201> ZDB-PUB-060503-2; (decreased pigmentation) unm_tv201<tv201/tv201> ZDB-PUB-970210-32; (low saturation) unm_tv201<tv201/tv201> ZDB-PUB-970210-32
- ric8b: (irregular spatial pattern) ric8b<hi2039aTg> ZDB-PUB-060503-2
- bru: (area) bru<s3556> ZDB-PUB-060503-2; (area) bru<tw212d/tw212d> ZDB-PUB-970210-34; (area) bru<tw212d/tw212d> ZDB-PUB-060503-2
- unm_m374: (quality) unm_m374<m374> (AB) ZDB-PUB-060503-2
- pnk: (intensity) pnk<j125e1> ZDB-PUB-060503-2
- obn: (low saturation) obn<j198e1/j198e1> ZDB-PUB-080218-7
- ncstn: (irregular spatial pattern) AB/TL + MO2-ncstn ZDB-PUB-220113-5; (decreased width and length) AB/TL + MO2-ncstn ZDB-PUB-220113-5; (displaced) AB/TL + MO2-ncstn ZDB-PUB-220113-5; 5 more
- bgm: (intensity) bgm<t21127> (TU) ZDB-PUB-060503-2
- unm_th242f: (area) unm_th242f<th242f/th242f> ZDB-PUB-970210-34; (area) unm_th242f<th242f> ZDB-PUB-060503-2
- pals1a: (quality) pals1a<m520/m520> (AB) ZDB-PUB-060503-2; (quality) pals1a<m227/m227> (AB) ZDB-PUB-060503-2
- unm_m204: (irregular spatial pattern) unm_m204<m204> (AB) ZDB-PUB-060503-2
- gal: (area density) gal<t12ae/t12ae> ZDB-PUB-200108-6
- dync1h1: (distended) WT + MO1-dync1h1 ZDB-PUB-100427-11
- unm_b1037: (decreased amount) unm_b1037<b1037/b1037> ZDB-PUB-061227-7
- lnd: (decreased amount) lnd<tf21a/tf21a> ZDB-PUB-970210-32; (irregular spatial pattern) lnd<tf21a> ZDB-PUB-060503-2; (decreased size) lnd<tf21a/tf21a> ZDB-PUB-970210-32; 2 more
- sll: (irregular spatial pattern) sll<tu43/tu43> ZDB-PUB-060503-2; (decreased pigmentation) sll<tu43/tu43> ZDB-PUB-970210-32; (degenerate) sll<tu43/tu43> ZDB-PUB-970210-32; 3 more
- pch: (broken) pch<ts292e/ts292e> ZDB-PUB-970210-32; (degenerate) pch<ts292e/ts292e> ZDB-PUB-970210-32; (low saturation) pch<ts292e/ts292e> ZDB-PUB-970210-32; 1 more
- bs: (irregular spatial pattern) bs<two22/two22> ZDB-PUB-130605-17
- h3-3a: (decreased amount) h3f3a<db1092/db1092> ZDB-PUB-121012-9; (decreased amount) h3f3a<db1092/db1092> ZDB-PUB-201208-7
- unm_m717: (morphology) unm_m717<m717> (AB) ZDB-PUB-060503-2
- unm_tm143c: (area) unm_tm143c<tm143c> ZDB-PUB-060503-2
- puz: (broken) puz<tp49c/tp49c> ZDB-PUB-970210-32; (low saturation) puz<tp49c/tp49c> ZDB-PUB-970210-32; (degenerate) puz<tp49c/tp49c> ZDB-PUB-970210-32; 1 more
- unm_to253: (low saturation) unm_to253<to253/to253> ZDB-PUB-970210-32; (decreased amount) unm_to253<to253/to253> ZDB-PUB-970210-32; (decreased size) unm_to253<to253/to253> ZDB-PUB-970210-32; 3 more
- mpv17: (decreased amount) mpv17<b18/b18> ZDB-PUB-130729-5; (decreased amount) mpv17<a9/a9> ZDB-PUB-170802-14; (sparse) mpv17<a9/a9> ZDB-PUB-080324-7
- unm_m446: (irregular spatial pattern) unm_m446<m446> (AB) ZDB-PUB-060503-2
- ivy: (decreased pigmentation) ivy<tm271a/tm271a> ZDB-PUB-970210-32; (decreased amount) ivy<tm271a/tm271a> ZDB-PUB-970210-32; (degenerate) ivy<tm271a/tm271a> ZDB-PUB-970210-32; 8 more
- ednrba: (irregular spatial pattern) ednrba<j3e3/j3e3> ZDB-PUB-060503-2; (irregular spatial pattern) ednrba<j3e2/j3e2> ZDB-PUB-060503-2; (irregular spatial pattern) ednrba<j3e1/j3e1> ZDB-PUB-060503-2; 4 more
- ste: (area) ste<tf220/tf220> ZDB-PUB-060503-2; (area) ste<tf220/tf220> ZDB-PUB-970210-34
- atp6ap1b: (increased size) atp6ap1b<hi112Tg/hi112Tg> ZDB-PUB-081008-15; (degenerate) atp6ap1b<hi112Tg/hi112Tg> ZDB-PUB-130213-6; (decreased pigmentation) atp6ap1b<hi112Tg/hi112Tg> ZDB-PUB-130213-6; 3 more
- pdhb: (area) pdhb<tp89> ZDB-PUB-060503-2; (area) pdhb<tc22> ZDB-PUB-060503-2; (increased area) pdhb<tp89/tp89> ZDB-PUB-100910-48; 2 more
- unm_m396: (intensity) unm_m396<m396> (AB) ZDB-PUB-060503-2
- unm_tu46: (decreased size) unm_tu46<tu46/tu46> ZDB-PUB-970210-32; (intensity) unm_tu46<tu46> ZDB-PUB-060503-2; (low saturation) unm_tu46<tu46/tu46> ZDB-PUB-970210-32; 6 more
- unm_tt249: (intensity) unm_tt249<tt249> ZDB-PUB-060503-2; (low saturation) unm_tt249<tt249/tt249> ZDB-PUB-970210-32; (decreased pigmentation) unm_tt249<tt249/tt249> ZDB-PUB-970210-32
- dhrsx: (irregular spatial pattern) dhrsx<j20e1> ZDB-PUB-060503-2
- csf1ra: (irregular spatial pattern) csf1ra<j4e2/j4e2> ZDB-PUB-060503-2; (decreased amount) csf1ra<j4e1/j4e1>; s939Tg ZDB-PUB-151225-1; (quality) csf1ra<j4e1/j4e1> ZDB-PUB-060503-2; 1 more
- fam: (melanosome spatial pattern) fam<te267/te267> ZDB-PUB-970210-32; (area) fam<te267> ZDB-PUB-060503-2
- unm_m334: (intensity) unm_m334<m334> (AB) ZDB-PUB-060503-2
- med23: (decreased amount) WT + MO1-med23 ZDB-PUB-170824-1; (decreased size) WT + MO1-med23 ZDB-PUB-170824-1; (decreased size) WT + MO2-med23 ZDB-PUB-170824-1; 1 more
- slc22a7b.1: (quality) slc22a7b.1<sa365/sa365> (TL) ZDB-PUB-120207-1
- sdc4: (decreased amount) WT + MO1-sdc4 ZDB-PUB-080415-10
- unm_tj218: (area) unm_tj218<tj218> ZDB-PUB-060503-2; (melanosome spatial pattern) unm_tj218<tj218/tj218> ZDB-PUB-970210-32
- chrdl2: (quality) chl<j121e1> ZDB-PUB-060503-2; (quality) chl<j121e3> ZDB-PUB-060503-2; (quality) chl<j121e4> ZDB-PUB-060503-2
- scn1lab: (position) scn1lab<sa16474/sa16474> ZDB-PUB-180118-2
- unm_m693: (quality) unm_m693<m693> (AB) ZDB-PUB-060503-2
- unm_to275a: (irregular spatial pattern) unm_to275a<to275a> ZDB-PUB-060503-2; (decreased pigmentation) unm_to275a<to275a/to275a> ZDB-PUB-970210-32; (aggregated) unm_to275a<to275a/to275a> ZDB-PUB-970210-32; 6 more
- mlpha: (melanosome aggregated) mlpha<j120/j120> ZDB-PUB-071009-11; (melanosome aggregated) WT + MO1-mlpha ZDB-PUB-071009-11
- unm_b286: (quality) unm_b286<b286> (AB) ZDB-PUB-060503-2
- unm_tc218: (intensity) unm_tc218<tc218> ZDB-PUB-060503-2; (morphology) unm_tc218<tc218> ZDB-PUB-060503-2; (irregular spatial pattern) unm_tc218<tc218> ZDB-PUB-060503-2; 5 more
- itga3b: (irregular spatial pattern) itga3b<tj2b> ZDB-PUB-060503-2
- sml: (irregular spatial pattern) sml<tg252/tg252> ZDB-PUB-060503-2; (irregular spatial pattern) sml<tg252/tg252> ZDB-PUB-970210-34
- bli: (degenerate) bli<tl240c/tl240c> ZDB-PUB-970210-32; (morphology) bli<tl240c> ZDB-PUB-060503-2; (broken) bli<tl240c/tl240c> ZDB-PUB-970210-32; 3 more

Phenotype: melanocyte
A pigment cell derived from the neural crest. Contains melanin-filled pigment granules, which gives a brown to black appearance.
Identifier: ZFA:0009091
Synonyms: melanophore
Parent terms: is a anatomical entity; is a pigment cell; part of integument; part of iris melanophore layer
